Organism: Homo sapiens
Source: Enrichr library Orphanet Augmented 2021
Set type: genes associated with a disease
Resource: http://www.orphadata.org/

Genes (101):
- ADRM1 (ADRM1 26S proteasome ubiquitin receptor)
- ALG3 (ALG3 alpha-1,3- mannosyltransferase)
- APRT (adenine phosphoribosyltransferase)
- ATG101 (autophagy related 101)
- AUP1 (AUP1 lipid droplet regulating VLDL assembly factor)
- BCL2L12 (BCL2 like 12)
- BOLA2B (bolA family member 2B)
- BRMS1 (BRMS1 transcriptional repressor and anoikis regulator)
- C11orf98 (chromosome 11 open reading frame 98)
- C19orf53 (chromosome 19 open reading frame 53)
- CIAO2B (cytosolic iron-sulfur assembly component 2B)
- DCTPP1 (dCTP pyrophosphatase 1)
- DDOST (dolichyl-diphosphooligosaccharide--protein glycosyltransferase non-catalytic subunit)
- DDX39A (DExD-box helicase 39A)
- DGUOK (deoxyguanosine kinase)
- DNPH1 (2'-deoxynucleoside 5'-phosphate N-hydrolase 1)
- EIF3I (eukaryotic translation initiation factor 3 subunit I)
- EIF5A (eukaryotic translation initiation factor 5A)
- EIF6 (eukaryotic translation initiation factor 6)
- EXOSC4 (exosome component 4)
- EXOSC5 (exosome component 5)
- FAM174C (family with sequence similarity 174 member C)
- GSS (glutathione synthetase)
- HSD17B10 (hydroxysteroid 17-beta dehydrogenase 10)
- IDH3B (isocitrate dehydrogenase (NAD(+)) 3 non-catalytic subunit beta)
- IFRD2 (interferon related developmental regulator 2)
- ITPA (inosine triphosphatase)
- JAGN1 (jagunal vesicle mediated transporter 1)
- LAGE3 (L antigen family member 3)
- LAMTOR2 (late endosomal/lysosomal adaptor, MAPK and MTOR activator 2)
- LMAN2 (lectin, mannose binding 2)
- LSM2 (LSM2 homolog, U6 small nuclear RNA and mRNA degradation associated)
- LSM7 (LSM7 homolog, U6 small nuclear RNA and mRNA degradation associated)
- LYPLA2 (lysophospholipase 2)
- MCRS1 (microspherule protein 1)
- METTL1 (methyltransferase 1, tRNA methylguanosine)
- MPDU1 (mannose-P-dolichol utilization defect 1)
- MRPL11 (mitochondrial ribosomal protein L11)
- MRPL12 (mitochondrial ribosomal protein L12)
- MRPL14 (mitochondrial ribosomal protein L14)
- MRPL28 (mitochondrial ribosomal protein L28)
- MRPL43 (mitochondrial ribosomal protein L43)
- MRPL54 (mitochondrial ribosomal protein L54)
- MRPS12 (mitochondrial ribosomal protein S12)
- MRPS2 (mitochondrial ribosomal protein S2)
- MTFP1 (mitochondrial fission process 1)
- MYDGF (myeloid derived growth factor)
- NHP2 (NHP2 ribonucleoprotein)
- NOC4L (nucleolar complex associated 4 homolog)
- NOP16 (NOP16 nucleolar protein)
- NPM3 (nucleophosmin/nucleoplasmin 3)
- NR2C2AP (nuclear receptor 2C2 associated protein)
- NT5C (5', 3'-nucleotidase, cytosolic)
- NXT1 (nuclear transport factor 2 like export factor 1)
- PIH1D1 (PIH1 domain containing 1)
- POLR2G (RNA polymerase II subunit G)
- POP7 (POP7 ribonuclease P/MRP subunit)
- PPP1CA (protein phosphatase 1 catalytic subunit alpha)
- PPP4C (protein phosphatase 4 catalytic subunit)
- PQBP1 (polyglutamine binding protein 1)
- PRPF31 (pre-mRNA processing factor 31)
- PSMA7 (proteasome 20S subunit alpha 7)
- PSMB3 (proteasome 20S subunit beta 3)
- PSMB4 (proteasome 20S subunit beta 4)
- PSMB6 (proteasome 20S subunit beta 6)
- PSMD13 (proteasome 26S subunit, non-ATPase 13)
- RANGRF (RAN guanine nucleotide release factor)
- RFXANK (regulatory factor X associated ankyrin containing protein)
- ROMO1 (reactive oxygen species modulator 1)
- RPL8 (ribosomal protein L8)
- RPP21 (ribonuclease P subunit p21)
- RPS5 (ribosomal protein S5)
- RRP9 (ribosomal RNA processing 9, U3 small nucleolar RNA binding protein)
- SCAMP3 (secretory carrier membrane protein 3)
- SDF2L1 (stromal cell derived factor 2 like 1)
- SEC61B (SEC61 translocon subunit beta)
- SF3B5 (splicing factor 3b subunit 5)
- SLC52A2 (solute carrier family 52 member 2)
- SNRPB (small nuclear ribonucleoprotein polypeptides B and B1)
- SNRPC (small nuclear ribonucleoprotein polypeptide C)
- SNRPD2 (small nuclear ribonucleoprotein D2 polypeptide)
- SNX17 (sorting nexin 17)
- SSNA1 (SS nuclear autoantigen 1)
- STOML2 (stomatin like 2)
- STRA13
- SURF2 (surfeit 2)
- TARBP2 (TARBP2 subunit of RISC loading complex)
- THOC6 (THO complex subunit 6)
- TIMM10 (translocase of inner mitochondrial membrane 10)
- TIMM13 (translocase of inner mitochondrial membrane 13)
- TMED9 (transmembrane p24 trafficking protein 9)
- TMEM147 (transmembrane protein 147)
- TMEM208 (transmembrane protein 208)
- TOMM6 (translocase of outer mitochondrial membrane 6)
- TUFM (Tu translation elongation factor, mitochondrial)
- UQCC4 (ubiquinol-cytochrome c reductase complex assembly factor 4)
- VPS25 (vacuolar protein sorting 25 homolog)
- WDR18 (WD repeat domain 18)
- WDR46 (WD repeat domain 46)
- YIF1A (Yip1 interacting factor homolog A, membrane trafficking protein)
- ZNF593 (zinc finger protein 593)

Set: ITPA-related lethal infantile neurological disorder with cataract and cardiac involvement ORPHA:457375
